A0A075B6J1
Homo sapiens, GTRD 20.06

Method: at least one ChIP-seq meta-cluster of the factor in the promoter, -1000 to +100 bp from the transcription start site

Bound genes (743):
ABCC12 ABHD12 ABTB3 AC004160.1 AC004241.4 AC005479.1 AC005828.5 AC007375.3 AC007950.2 AC009812.1 AC010201.1 AC010327.5 AC011603.3 AC012531.1 AC012560.1 AC016405.2 AC018521.3 AC021594.2 AC022706.1 AC022903.1 AC025437.4 AC026803.2 AC027801.3 AC051649.1 AC064807.3
AC069209.1 AC074327.1 AC090409.1 AC091962.1 AC092422.1 AC092435.1 AC093843.1 AC099541.1 AC100791.1 AC104129.1 AC104777.1 AC106874.1 AC118755.1 AC124067.1 AC145285.3 AC242426.2 AC242426.3 ACAP3 ACTG1 ADAMTS1 ADAMTS6 ADAMTSL2 ADAP2 ADAT2 ADCY5
ADSS1 AF064860.1 AFAP1 AFDN AGAP3 AGFG1 AGRN AHCY AHNAK AL049569.1 AL117378.2 AL157888.1 AL161640.1 AL353651.1 AL355075.3 AL355297.3 AL359636.1 AL513314.2 AL645608.2 ALDH1A2 ALDOA ALG10 ALKBH2 AMPD3 ANKAR
ANKRD40 ANXA11 AP000944.1 AP003064.2 AP004609.1 AP4E1 AP5B1 APBA2 AQP5 AQP5-AS1 AQP7 ARHGAP20 ARHGEF1 ARHGEF16 ARHGEF17-AS1 ARL14EPL ARL8B ASB2 ASIC4 ATF3 ATP11C ATP2B2 ATP2B3 ATP6V0D2 ATP8B3
ATXN2L BAHCC1 BAIAP3 BAZ2A BCL2 BCOR BCORL1 BCR BEGAIN BMP1 BMX BNC1 BNIP1 BPIFB4 BRINP2 C1QL4 C1RL CABP1 CACNA1D CALM1 CAMK2B CASKIN2 CASP7 CCAR2 CCDC140
CCDC152 CCDC159 CCDC187 CCDC59 CCDC88B CCDC88C CCDC88C-DT CCND2 CD24 CDC42EP3 CDCA2 CDCA7 CDK12 CDK5RAP3 CELSR1 CERCAM CFAP74 CFDP1 CHCHD4 CHEK2 CHRD CHRM1 CIDECP1 CILK1 CITED1
CLASP1 CLDN14-AS1 CLEC11A CLEC16A CLEC2D CLIP1 CNGA1 CNNM2 CNTFR CNTNAP2 COG2 COL13A1 COL16A1 COL21A1 COL23A1 COL7A1 COL9A2 COL9A3 COLEC10 CPA4 CPLX1 CRACR2B CRLF1 CRPPA-AS1 CTBP2
CTNNA1 CTSB CUEDC1 CXCL12 CYB561 CYP1D1P CYP26A1 CYP26B1 DAB2IP DACT3 DDX47 DENR DGKG DKFZP434A062 DLG3 DMAP1 DMTN DNAJC11 DTNA-AS1 DTX1 DUSP5 E2F6 ECEL1P2 EEF1A1P25 EFHD1
EGFR EHD1 ELAVL2 ELAVL3 ELMOD1 ELN EML1 ENAM ENC1 ENSG00000141858 ENSG00000159216 ENSG00000198106 ENSG00000205716 ENSG00000206828 ENSG00000215154 ENSG00000216621 ENSG00000217825 ENSG00000220412 ENSG00000223485 ENSG00000223768 ENSG00000224897 ENSG00000225762 ENSG00000225914 ENSG00000226519 ENSG00000226781
ENSG00000227195 ENSG00000228791 ENSG00000229582 ENSG00000229931 ENSG00000230438 ENSG00000231170 ENSG00000231764 ENSG00000232022 ENSG00000232115 ENSG00000232212 ENSG00000232298 ENSG00000233723 ENSG00000233850 ENSG00000233858 ENSG00000234233 ENSG00000234695 ENSG00000235280 ENSG00000238123 ENSG00000239332 ENSG00000240216 ENSG00000242147 ENSG00000244541 ENSG00000245750 ENSG00000248235 ENSG00000248444
ENSG00000248587 ENSG00000249489 ENSG00000249519 ENSG00000249740 ENSG00000251552 ENSG00000251802 ENSG00000252284 ENSG00000253227 ENSG00000253320 ENSG00000253395 ENSG00000253535 ENSG00000253552 ENSG00000255045 ENSG00000255054 ENSG00000257896 ENSG00000258552 ENSG00000258754 ENSG00000259275 ENSG00000259348 ENSG00000264116 ENSG00000265179 ENSG00000267750 ENSG00000270969 ENSG00000271680 ENSG00000272679
ENSG00000273189 ENSG00000273674 ENSG00000276418 ENSG00000276528 ENSG00000277427 ENSG00000277602 ENSG00000279255 ENSG00000279362 ENSG00000279409 ENSG00000279881 ENSG00000280166 ENSG00000281880 ENTPD8 ENTREP1 ENTREP2 EPCIP-AS1 EPHA10 EPHB6 EPPK1 ERG ETS1 ETV4 EXD3 EXOC3L4 F2RL1
FA2H FAM120B FAM131C FANK1 FANK1-AS1 FAT3 FBXL8 FBXO27 FCSK FENDRR FGF1 FGF9 FGFR1 FGFR3 FHL1 FHL1P1 FIGNL2-DT FLNC FLT3 FLT3LG FOXA1 FOXB2 FOXE1 FOXP2 FRA10AC1
FRMD1 FRMD3-AS1 FRMD4B FSCN1 FZD1 GAS7 GATA2 GBA1 GFAP GFI1B GFM2 GJA3 GLI2 GLRX3P1 GNB2 GNG4 GPNMB GPSM1 GRB10 GREM1 GRHL3 GRIN1 GRIN2A GRK5 GSE1
GSN GSN-AS1 GSTCD HAGLR HDAC10 HECW2 HECW2-AS1 HEMK1 HES5 HES6 HGFAC HHIP HIVEP2 HIVEP3 HMG20A HMX1 HMX3 HNMT HOTAIRM1 HOXA1 HOXA7 HOXB5 HOXC6 HOXC9 HPCAL4
HPN HRCT1 HTR5A ID2 IGF2 IKBKG IL11 IL6 ILDR2 INHBA INHBE INTS12 IQCN IRF4 IRS1 JAG1 KANSL3 KCNH1 KCNH2 KCNN3 KCNT1 KDM3B KEAP1 KIAA1210 KIF12
KLHL4 KLKP1 KRR1 KRT5 KRTAP2-3 LARGE2 LAT2 LFNG LGI2 LHFPL5 LHX4 LHX6 LIG1 LIMCH1 LINC00473 LINC00607 LINC01283 LINC01363 LINC01460 LINC01558 LINC01686 LINC01775 LINC01776 LINC01778 LINC02609
LINC02611 LINC02614 LINC02762 LINC02798 LINC02846 LINC03053 LMNA LMO1 LOC102724624 LOC105378482 LOC124901508 LOC124903619 LOC124904154 LOC124904802 LOC124905040 LOC124906209 LOC124909376 LOC646012 LOHAN2 LPIN1 LRATD1 LRIG3 LRRC15 LRRC20 LSP1
LTAP1 LTBP4 MAML3 MAP2 MBOAT7 MCF2L MDM4 MEF2C Metazoa_SRP METTL25 MFAP2 MID1IP1 MIR100HG MIR124-3 MIR1249 MIR155HG MIR193BHG MIR2681 MIR3681HG MIR4425 MIR4655 MIR4692 MIR6782 MIR8078 MIR9-3HG
MMP15 MN1 MOGAT3 MOV10L1 MRPL1 MRPL13 MRPL3 MRPL39 MTBP MTF2 MX2 MYC MYEOV MYO18B MYO1A MYO5B MYOF MYOM3 NDST1 NDUFS2 NDUFS7 NEDD4 NEFM NET1 NEUROG2-AS1
NF1 NFATC1 NFKBIA NGEF NGF NIBAN1 NIBAN2 NIM1K NIPAL1 NKX1-1 NNMT NOS3 NOTUM NOXA1 NPIPB8 NPTX1 NR2F2-AS1 NRARP NREP NRXN2 NSA2 NSG1 NSG2 NSL1 NT5DC3
NTRK3 NUAK1 NUDT9 NUMA1 OR51F2 OSGIN1 OSMR P4HTM PADI1 PADI4 PAFAH2 PAK3 PALD1 PAX6 PAXBP1 PBX1 PDCD1 PDE5A PDHX PDLIM2 PDZK1 PEX3 PHOSPHO1 PIWIL2 PKD1L2
PLAAT5 PLEC PLEKHG4B PLOD2 PLXNB2 PLXNC1 PNRC1 POLD4 POLR2B POU2F3 PPCDC PPP2CB PPP2R3B PRCD PRECSIT PRICKLE2 PRKAB2 PRKCE PRKCSH PROKR1 PRPH PSMD3 PTCH1 PTPN14 PTPRH
PTPRM PWWP2B RAB11FIP5 RAB13 RAB7B RAET1K RAP1GAP RARA RARS1 RCAN1 RCOR2 RFFL RHOBTB3 RHOD RHOT1 RIPOR3 RN7SKP11 RN7SKP192 RNF166 RNU4-60P RNU6-1039P RNU6-1177P RNU6-1291P RNU6-821P ROCK1P1
ROR2 RPL5P11 RPL6P25 RPS5P5 RPS7 RRAGD RRP15 RTN4R RUNDC3A RYR3 S100A14 S100A2 SACK1F SALL4 SBSPON SDCBP2 SEC13 SEC1P SEC62 SEMA6A SEPTIN4-AS1 SETD6 SF3A3 SGK3 SH2D5
SH3TC1 SHANK2 SHH SIAE SKAP1-AS2 SKOR1 SLC12A8 SLC12A9 SLC22A5 SLC25A51 SLC26A4 SLC2A4RG SLC45A4 SLIT2 SMAD7 SMAGP SMARCD3 SMG6 SMIM36 SPA17 SPRED2 SPRED3 SPTB SRCIN1 SRPK3
SRRM3 SSBP1 SSBP4 SSC5D ST8SIA1 STAB1 STARD10 STAT1 STAU2 STXBP1 STXBP6 SUCLG1 SUPV3L1 SYCE3 SYNE2 TAFA5 TATDN3 TBC1D1 TBC1D19 TBL1X TBL3 TBPL1 TBR1 TCF7 TCP11
TEFM TENT4A TEX48 TFDP2 TFPI2 TGFBI TGILR THADA THPO THRB TIMP1 TLCD3B TLX2 TMEM240 TMEM248 TMTC2 TNNI2 TNNT1 TNS3 TP73 TPD52 TRAF4 TRAJ52 TRAJ7 TRAPPC3
TRBV30 TRIB2 TRIM47 TRNP1 TTC6 TXNRD2 TYK2 UBASH3B UBE2E2 UBE2E2-DT UBL4A USHBP1 USP3 VAX2 VENTX VGF VPS36 VWA7 WDR38 WDR62 WEE2-AS1 WNT10B WNT3A WNT5A WSB2
YAP1 Y_RNA Z82244.2 ZBTB10 ZBTB16 ZBTB17 ZC3H12A ZCCHC4 ZMIZ1 ZNF175 ZNF3 ZNF337 ZNF395 ZNF503-AS1 ZNF521 ZNF609 ZNF775 ZNF827
